Organism: Homo sapiens
Source: UniBind robust binding sites (part 3 of 4)
Method: ChIP-seq peaks with a well-placed motif match, within 1000 bases of a transcription start site; from most of the collection's experiments

Genes with a site, most supported first, continued:
APOC2, CLPTM1, PPP1R37, ENSG00000267348, NKPD1, MARK4, PPP1R13L, POLR1G, FOSB, RTN2, PPM1N, VASP, OPA3, GIPR, FBXO46, SIX5, DMWD, SYMPK, IRF2BP1, MYPOP, NANOS2, IGFL4, PPP5C, ENSG00000269151, PNMA8A,
PTGIR, ENSG00000279161, DACT3, PRKD2, SLC1A5, AP2S1, NPAS1, BBC3, LOC124904731, C5AR1, DHX34, ENSG00000288827, KPTN, ENSG00000268061, NAPA, EHD2, CRX, PLA2G4C, CARD8, CARD8-AS1, ZNF114, ODAD1, EMP3, TMEM143, KDELR1,
GRWD1, CYTH2, LOC105372430, LMTK3, SULT2B1, SPHK2, RPL18, DBP, MAMSTR, IZUMO1, FGF21, RNU6-317P, PLEKHA4, PPP1R15A, NUCB1, AC026803.1, DHDH, CGB2, ENSG00000267335, CGB1, ENSG00000267685, SNRNP70, LIN7B, PPFIA3, C19orf73,
TRPM4, AC011450.1, TEAD2, DKKL1, FLT3LG, ENSG00000273189, RPL13A, PRR12, RRAS, BCL2L12, IRF3, PRMT1, TSKS, MED25, PTOV1, PTOV1-AS1, ATF5, VRK3, ZNF473, ENSG00000287001, MYH14, KCNC3, AC008655.2, POLD1, ENSG00000142539,
JOSD2, CLEC11A, C19orf48P, KLK6, CTU1, VSIG10L, ETFB, NKG7, ZNF175, ENSG00000289967, ENSG00000269388, LINC01530, SPACA6, FPR1, ZNF649, ZNF613, ZNF350, ZNF615, ZNF432, AC011468.5, ZNF836, ENSG00000267827, AC010320.1, ZNF480, AC010320.3,
ZNF528, ZNF528-AS1, ZNF701, ZNF83, LOC122539214, ZNF611, ZNF28, ZNF468, ZNF888, ZNF321P, ZNF160, ZNF415, ENSG00000291131, ZNF845, ZNF765, ZNF761, TPM3P9, VN1R103P, ENSG00000274892, ZNF331, ENSG00000270347, MIR1323, ENSG00000269842, ENSG00000238150, NLRP12,
ENSG00000276206, ENSG00000224579, AC245884.1, AC245884.8, LENG8, LENG8-AS1, CDC42EP5, RDH13, EPS8L1, PPP1R12C, AC010327.8, TNNT1, TNNI3, DNAAF3-AS1, SYT5, PTPRH, ENSG00000268729, COX6B2, TMEM190, AC020922.3, RPL28, UBE2S, ENSG00000279063, ZNF865, ZNF581,
CCDC106, EPN1, AC008735.2, ENSG00000279794, ZSCAN5A, AC006116.9, ZNF542P, ZNF583, ZNF71, ZIM2-AS1, ZNF805, ZNF460-AS1, ZNF460, ZNF304, AC005261.2, ZNF17, ZNF419, ENSG00000268107, ZNF530, ZNF551, ENSG00000269026, ENSG00000268750, ZNF587B, ZNF606, ZNF606-AS1,
ZNF8-ERVK3-1, ZNF8-DT, ZNF8, ERVK3-1, ZSCAN22, LOC105372480, A1BG, ZNF837, RPS5, MIR4754, ENSG00000232098, ENSG00000268543, ZNF324B, ZNF324, RNU6-1337P, ZBTB45, TRIM28, RN7SL525P, CHMP2A, ENSG00000267858, MZF1, RPL23AP79, SH3YL1, TMEM18, TMEM18-DT,
ADI1, LOC124907725, AC108488.1, RPS7, LOC124907726, ENSG00000289136, ENSG00000230515, LOC101929510, ENSG00000236790, U91324.1, ENSG00000236008, ID2-AS1, ID2, MBOAT2, ENSG00000290023, ENSG00000242136, AC093904.1, ASAP2, IAH1, ADAM17, ENSG00000271855, YWHAQ, ENSG00000289033, AC104794.4, KLF11,
CYS1, RRM2, HPCAL1, PDIA6, AC092687.1, KCNF1, SLC66A3, E2F6, AC106875.2, LPIN1, MIR3681HG, TRIB2, AC009486.1, AC009486.2, LOC100506474, AC073062.1, NBAS, LOC105373440, GACAT3, ENSG00000287881, RDH14, LINC01376, MIR4757, TTC32, ENSG00000271991,
MATN3, SDC1, SLC7A15P, AC115619.1, APOB, AC010872.2, AC012506.2, UBXN2A, RNU6-370P, WDCP, TP53I3, ENSG00000233747, NCOA1, CENPO, PTRHD1, AC012073.1, EFR3B, DNMT3A, ENSG00000289567, ENSG00000217718, KIF3C, RAB10, CIMIP2C, CENPA, MAPRE3,
TMEM214, AGBL5, AGBL5-AS1, ENSG00000229122, AC013403.2, OST4, CGREF1, ABHD1, ENSG00000236099, CAD, NRBP1, IFT172, GCKR, CCDC121, GPN1, SUPT7L, SLC4A1AP, LCLAT1, EHD3, MEMO1, DPY30, ENSG00000288937, SPAST, SLC30A6, SLC30A6-DT,
NLRC4, YIPF4, BIRC6, TTC27, HEATR5B, GPATCH11, SULT6B1, CEBPZOS, NDUFAF7, CEBPZ, CDC42EP3, LINC02613, GALM, DHX57, MORN2, TMEM178A, THUMPD2, ENSG00000227028, PKDCC, COX7A2L, MTA3, OXER1, HAAO, ENSG00000288886, ENSG00000232202,
LINC01819, ENSG00000286796, THADA, C1GALT1C1L, ABCG5, ABCG8, LRPPRC, ENSG00000288707, PPM1B, ENSG00000273106, ENSG00000285542, SLC3A1, PREPL, CAMKMT, SRBD1, RHOQ, ATP6V1E2, SOCS5, ENSG00000222005, TTC7A, MCFD2, CALM2, ENSG00000273269, BCYRN1, MSH6,
FOXN2, LOC105374593, PSME4, ACYP2, SPTBN1, AC092839.2, EML6, RNU6-433P, RTN4, ENSG00000290071, MTIF2, PRORSD1P, CFAP36, PPP4R3B-DT, PPP4R3B, PNPT1, CCDC85A, FANCL, AC007250.1, BCL11A, PAPOLG, REL, REL-DT, PUS10, PEX13,
ENSG00000212978, DEMA1, USP34, USP34-DT, ENSG00000213486, LOC107985767, ENSG00000289855, CCT4, RN7SL18P, TMEM17, EHBP1, OTX1, ENSG00000228872, VPS54, AC012368.1, ENSG00000288932, LGALSL, ENSG00000223935, LINC02579, RN7SL211P, RAB1A, SPRED2, AC012370.1, LOC105369167, MEIS1,
LINC01829, ENSG00000284932, PNO1, DNAAF10, PPP3R1, AC017083.1, GFPT1, AAK1, ANXA4, PCBP1-AS1, PCBP1, C2orf42, TIA1, PCYOX1, SNRPG, TIMCC, AC022201.2, TGFA, RN7SL160P, TEX261, LOC105374796, ENSG00000258881, OR7E91P, MCEE, MPHOSPH10,
ZNF638, DYSF, ENSG00000289615, EXOC6B, SFXN5, RAB11FIP5, AC010913.1, FBXO41, ALMS1, ENSG00000285068, ENSG00000204872, DUSP11, STAMBP, TET3, AC073046.1, ENSG00000257800, MOB1A, SLC4A5, DCTN1, ENSG00000234521, RTKN, INO80B, INO80B-WBP1, MOGS, AC005041.5,
MRPL53, TTC31, CCDC142, LBX2, LBX2-AS1, AC005041.3, DQX1, AUP1, HTRA2, DOK1, LOXL3, LOC102724482, LINC01291, LINC01293, POLE4, TACR1-AS1, AC007099.2, GCFC2, AC005034.6, AC106874.1, DNAH6, TMSB10, AC022210.2, ENSG00000290085, LINC01964,
TCF7L1, ENSG00000270532, RETSAT, ELMOD3, CAPG, AC062037.3, GGCX, VAMP8, RNU1-38P, ENSG00000229498, POLR1A, PTCD3, KDM3A, RMND5A, RNF103-CHMP3, CD8A, ENSG00000266931, ANAPC1P2, AC092651.3, CYTOR, ENSG00000284879, RNU2-63P, LOC105374852, FABP1, ENSG00000288734,
EIF2AK3, EIF2AK3-DT, RPIA, LOC107985911, IGKV6D-41, LSP1P4, ENSG00000291142, AQP7B, ENSG00000261522, LOC100133920, MRPS5, ZNF514, ENSG00000248821, ANKRD36C, AC012307.1, STARD7, ENSG00000204685, SNRNP200, AC021188.1, LMAN2L, ANKRD23, ANKRD36, ANKRD36B, COX5B, ACTR1B,
TSGA10, AC079447.1, C2orf15, TXNDC9, EIF5B, CHST10, LINC01849, ENSG00000289077, RPL31, AC016738.1, SNORD89, CREG2, ENSG00000281162, ENSG00000289167, IL1R2, IL1R1, IL1R1-AS1, AC007278.1, LOC124900520, MRPS9, MRPS9-AS2, ENSG00000235319, TGFBRAP1, TSLIG2, ENSG00000272994,
AC108058.1, NCK2, UXS1, RPL27AP4, ENSG00000240935, ENSG00000291125, SULT1C2, ENSG00000271284, LIMS1, GCC2-AS1, ENSG00000259863, AC011753.2, SEPTIN10, SOWAHC, ENSG00000230603, AC108463.2, MIR4435-2HG, RPL34P8, AC017002.6, ANAPC1, MERTK, TMEM87B, AC093675.1, FBLN7, ZC3H6,
RGPD8, TTL, POLR1B, CHCHD5, ENSG00000237753, LOC124907871, IL37, IL1RN, PAX8-AS1, ZNG1B, ACTR3, AC110769.2, LINC01191, LOC124907878, DDX18, ENSG00000224967, INSIG2, ENSG00000226856, SCTR-AS1, CFAP221, TMEM177, EPB41L5, ENSG00000289091, LINC01101, AC073257.1,
GLI2, NIFK, LINC01823, BIN1, MAP3K2, AC010976.1, RNU4-48P, IWS1, MYO7B, LIMS2, GPR17, POLR2D, AMMECR1L, AC012306.2, UGGT1, ENSG00000289982, LINC01856, CCDC74B, SMPD4, MZT2B, VMA22, IMP4, PTPN18, FAM168B, MED15P3,
MIR4784, SMPD4BP, MZT2A, CCDC74A, AC097532.2, AC097532.3, GPR39, MGAT5, G3BP1P1, UBXN4, LCT-AS1, HNMT, MIR7157, LRP1B, KYNU, AC013437.1, QTMAN, ACVR2A, EPC2, ENSG00000289474, LYPD6, RND3, AC097448.1, ARL5A, CACNB4,
ENSG00000283228, FMNL2, ARL6IP6, PRPF40A, RPRM, LINC01876, NR4A2, ACVR1, UPP2, WDSUB1, MARCHF7, AC009961.1, RBMS1, MIR4785, TANK, ENSG00000224467, LINC01806, PSMD14-DT, AC008063.2, IFIH1, GCA, FIGN, AC019197.1, SCN3A, CSRNP3,
ENSG00000254552, B3GALT1, AC073050.1, NOSTRIN, SPC25, LOC124900531, ENSG00000213981, ENSG00000234350, SP5, LINC01124, ERICH2, GORASP2, TLK1, METTL8, DYNC1I2, SLC25A12, HAT1, DLX2, DLX2-DT, PDK1, ENSG00000225205, MAP3K20, LINC01960, OLA1, ENSG00000227180,
SP9, ENSG00000280414, RNU6-1290P, ATF2, MIR933, AC096649.1, ENSG00000289349, ENSG00000218175, ENSG00000226273, HNRNPA3, AC079305.3, MIR4444-1, NFE2L2, MIR3128, IFT70B, IFT70A, RBM45, OSBPL6, CHROMR, FKBP7, ENSG00000237298, TTN, CWC22, UBE2E3, ENSG00000236153,
FRZB, DUSP19, NUP35, ZC3H15, FAM171B, SLC40A1, ANKAR, OSGEPL1, OSGEPL1-AS1, ORMDL1, NEMP2, NEMP2-DT, NAB1, AC006460.2, AC006460.1, AC005540.1, CAVIN2, ENSG00000233766, ENSG00000213946, TMEFF2, SLC39A10, CCDC150, ENSG00000282836, GTF3C3, PGAP1,
PLCL1, LINC01923, SATB2, TYW5, MAIP1, SPATS2L, SGO2, AOX1, ENSG00000237166, ENSG00000291279, BICD1P1, NIF3L1, PPIL3, NDUFB3, HYCC2, CFLAR, CFLAR-AS1, AC007283.1, FLACC1, TMEM237, AC007279.2, ALS2, FZD7, AC069148.1, NOP58,
SNORD70, ENSG00000226261, AC064836.2, BMPR2, AC064836.3, CARF, WDR12, NBEAL1, LOC100419679, RPL23AP36, CYP20A1, ENSG00000289294, AC007679.1, INO80D, ENSG00000227946, NDUFS1, EEF1B2, AC008269.1, PLEKHM3, RPL9P14, CRYGD, CRYGC, PIKFYVE, KANSL1L, ENSG00000288732,
ENSG00000289002, SPAG16, ENSG00000196096, VWC2L, LOC102724849, PECR, TMEM169, XRCC5, MARCHF4, IGFBP2, TNS1, TNS1-AS1, TMBIM1, PNKD, CTDSP1, USP37, CNOT9, TTLL4, CRYBA2, MIR3131, IHH, NHEJ1, CNPPD1, ENSG00000290093, AC068946.3,
ABCB6, MIR153-1, RESP18, STK11IP, SLC4A3, LOC124908064, EPHA4, MOGAT1, MRPL44, SERPINE2, IRS1, AC010735.2, SLC19A3, CCL20, LOC124907995, DNER, SP140L, ITM2C, SPATA3, SPATA3-AS1, C2orf72, PSMD1, AC017104.1, NUCLEOLIN, NMUR1,
MIR1244-1, COPS7B, PDE6D, DIS3L2, CHRNG, EIF4E2, TIGD1, MIR5001, EFHD1, NGEF, LOC101928881, DGKD, UGT1A11P, ARL4C, ENSG00000280744, LOC101927896, AGAP1, COPS8, COPS8-DT, PRLH, RAB17, RAB17-DT, LRRFIP1, RAMP1, ENSG00000288857,
SCLY, KLHL30, AC012485.2, IFT54, AC145625.2, HDAC4, HDAC4-AS1, LINC02991, NDUFA10, OR6B3, OTOS, AC124861.2, AC124861.1, GPC1, CAPN10, CAPN10-DT, MAB21L4, CROCC2, AC093585.1, ENSG00000225521, PPP1R7, PASK, STK25, ENSG00000289555, ENSG00000235351,
AC114730.1, NEU4, PDCD1, AL034548.1, C20orf96, SOX12, NRSN2-AS1, CSNK2A1, FAM110A, PSMF1, ENSG00000274269, SDCBP2, NSFL1C, SIRPG-AS1, LOC100289473, SIRPA, AL117335.1, PDYN-AS1, AL359916.1, SNRPB, ZNF343, ENSG00000256566, NOP56, MIR1292, IDH3B,
ENSG00000228293, SLC4A11, AL109976.1, DNAAF9, ADAM33, CDC25B, CENPB, LINC01730, MAVS, MIR103A2, MIR103B2, SMOX, ADRA1D, PRNP, SLC23A2, ENSG00000225640, LINC00654, SHLD1, LRRN4, FERMT1, TMX4, ENSG00000229766, ENSG00000182621, PAK5, ANKEF1,
SNAP25, SNAP25-AS1, SPTLC3, ESF1, NDUFAF5, KIF16B, AL049794.2, BFSP1, DSTN, RRBP1, ENSG00000218902, KAT14, LINC00652, LCDR, RIN2, AL121761.1, CFAP61, CRNKL1, ENSG00000280229, RNA5SP477, ENSG00000226875, XRN2, AL117332.1, ENSG00000233492, LOC284788,
LOC105372564, FOXA2, LOC124904963, NXT1, GZF1, CST12P, CST13P, CST5, ENSG00000236168, APMAP, AL035661.2, ACSS1, ENSG00000279322, GINS1, NANP, ZNF337-AS1, ENSG00000226465, AL078587.1, AL078587.2, FRG1CP, ENSG00000291100, LOC107985433, HM13, MCTS2, HM13-AS1,
RNU6-384P, AL110115.2, TPX2, ENSG00000289492, TTLL9, XKR7, ENSG00000226239, TSPY26P, ENSG00000286311, DNMT3B, CDK5RAP1, ENSG00000288878, CBFA2T2, CHMP4B, ZNF341-AS1, RALY, RALY-AS1, EIF2S2, XPOTP1, AHCY, CDC42P1, PIGU, TP53INP2, AL109824.1, NCOA6,
ENSG00000225336, EDEM2, AL356652.1, ENSG00000279253, ENSG00000290934, FER1L4, CPNE1, RBM12, AL035420.1, NORAD, AL035420.3, EPB41L1, AAR2, TGIF2, DLGAP4-AS1, AL109614.1, VSTM2L, LBP, SNHG17, SNORA71A, SNHG11, RALGAPB, PPP1R16B, SACK1D, MAFB,
ZHX3, LPIN3, L3MBTL1, IFT52, Z98752.4, MYBL2, JPH2, SERINC3, ADA, LINC01260, TOMM34, STK4, STK4-DT, ENSG00000283142, LOC101929863, PI3, DBNDD2, PIGT, WFDC2, DNTTIP1, WFDC3, ACOT8, ZSWIM3, CTSA, SLC12A5,
SLC12A5-AS1, RPL13P2, SLC35H1, LOC124904917, ELMO2, TP53RK, ENSG00000271784, RNU6-563P, ENSG00000287335, SNAP23P1, DDX27, ENSG00000283529, ENSG00000290421, KCNB1, B4GALT5, RNU6-919P, RNF114, UBE2V1, AL161937.1, LINC01275, ENSG00000231302, RIPOR3-AS1, ADNP, DPM1, MOCS3,
AL050404.1, NFATC2, ATP9A, SALL4, RNU7-6P, ZFP64, ENSG00000197670, ZNF217, ENSG00000287886, MIR4756, AL133335.2, CASS4, LINC01716, ENSG00000291067, RAB22A, STX16, STX16-NPEPL1, GNAS, NELFCD, ENSG00000285091, AL389889.2, AL389889.1, PPP1R3D, FAM217B, MIR3195,
LOC105372710, AL357033.3, SLCO4A1-AS1, COL9A3, TCFL5, ENSG00000236527, SLC17A9, ENSG00000272259, ENSG00000225978, HAR1B, ENSG00000274915, PTK6, ARFRP1, ZGPAT, ENSG00000273154, ZBTB46, TPD52L2, ENSG00000290226, PRPF6, C20orf204, MYT1, AL121581.2, LOC102724023, CR392039.4, HSPA13,
ENSG00000279390, NRIP1, AJ009632.2, USP25, ENSG00000226580, C21orf91, CHODL, MRPL39, ATP5PF, GABPA, AP001439.1, HEMK2, LTN1, RWDD2B, LINC00189, ENSG00000156273, SOD1, ENSG00000234509, AP000254.2, HUNK, MRAP, URB1, ENSG00000256073, CFAP298, CFAP298-TCP10L,
SYNJ1, PAXBP1-AS1, LOC101928107, IFNAR1, ENSG00000289238, IFNGR2, ENSG00000289939, GART, SON, DONSON, ITSN1, CRYZL1, ENSG00000237945, LOC124905013, SLC5A3, MRPS6, ENSG00000272657, KCNE1, RCAN1, ENSG00000288711, LINC01426, RUNX1-AS1, ENSG00000159216, ENSG00000234703, ENSG00000234008,
LINC01436, SETD4, ENSG00000236677, RNU6-992P, DOP1B, MORC3, AP000692.2, CHAF1B, CLDN14, HLCS, RNU6-696P, DYRK1A, AP001437.1, AP001437.2, LINC00114, ENSG00000235888, BRWD1, ENSG00000255568, HMGN1, GET1, ENSG00000227406, GET1-SH3BGR, PCP4, FAM3B, MX1,
ENSG00000227702, LINC00112, LINC00479, C2CD2, TFF3, LINC01671, AP001626.1, WDR4, LINC01679, PDXK, TMEM97P1, AATBC, ENSG00000289546, RNU6-859P, AGPAT3, ENSG00000288593, GATD3, DNMT3L, AP001062.1, AP001062.3, LOC124905068, TSPEAR-AS1, KRTAP10-4, KRTAP10-7, KRTAP10-10,
KRTAP10-12, TSPEAR, UBE2G2, ENSG00000236519, ITGB2, AL844908.2, POFUT2, ENSG00000223768, ENSG00000289448, COL18A1-AS2, MIR6815, SLC19A1, LOC101928796, FTCD, SPATC1L, ENSG00000228404, LSS, MCM3AP-AS1, MCM3AP, YBEY, PCNT, LOC128092249, PRMT2, ENSG00000289511, ENSG00000283023,
HDHD5, SLC25A18, BCL2L13, AC016026.2, AC016027.3, FAM247B, TMEM191B, AC004471.1, CLTCL1, ENSG00000287146, HIRA, MRPL40, UFD1-AS1, C22orf39, UFD1, CDC45, SEPTIN5, GP1BB, TBX1, TXNRD2, COMT, ARVCF, TANGO2, DGCR8, TRMT2A,
RANBP1, RTN4R, ENSG00000188280, KLHL22, AC007731.3, CRKL, LINC01637, AIFM3, P2RX6, ENSG00000284130, LRRC74B, ENSG00000206145, ENSG00000290799, HIC2, UBE2L3, YDJC, CCDC116, LOC107985532, MIR301B, PPIL2, AP000553.9, AP000553.8, PPM1F, TOP3B, ENSG00000253242,
ENSG00000275361, ENSG00000225741, IGLV11-55, IGLV10-54, IGLV1-51, IGLV9-49, ENSG00000232515, IGLV7-43, IGLVI-42, IGLV1-40, ENSG00000253889, IGLV5-37, IGLV1-36, ZNF280A, PRAME, PRAME-AS, AC244250.1, IGLV3-21, IGLV3-19, ENSG00000253234, ENSG00000226420, GNAZ, RSPH14, RPS10P30, ENSG00000234928,
ENSG00000227755, GUSBP11, ENSG00000290440, C22orf15, SMARCB1, SLC2A11, AP000350.5, ENSG00000251357, AC253536.6, SUSD2, GGT5, ENSG00000225098, SPECC1L, ENSG00000215464, SPECC1L-ADORA2A, ADORA2A, UPB1, ADORA2A-AS1, SGSM1, LHFPL7, KIAA1671, GRK3, GRK3-AS1, MYO18B, TFIP11,
TFIP11-DT, TPST2, Z99774.1, MIATNB, ENSG00000275942, ENSG00000276991, CHEK2, CCDC117, Z93930.3, ZNRF3-AS1, C22orf31, GAS2L1, AP1B1, ENSG00000290778, NF2, ASCC2, AC003681.1, LOC105372988, ENSG00000289846, LIF-AS1, TBC1D10A, RNF215, SEC14L2, ENSG00000249590, LOC105372990,
SEC14L4, SEC14L6, ENSG00000225774, GAL3ST1, PES1, TCN2, OSBP2, MORC2, TUG1, INPP5J, LIMK2, EIF4ENIF1, AL096701.4, PISD, AL008719.1, RFPL2, SLC5A4-AS1, RTCB, ENSG00000236054, Z73495.1, TIMP3, SYN3, LARGE1, ISX, LINC01399,
Z82244.2, Z82244.1, MCM5, RASD2, ENSG00000288777, AL049747.1, AL049748.1, RBFOX2, Z95114.4, APOL4, APOL2, TXN2, CACNG2, ENSG00000234688, MPST, ENSG00000287236, KCTD17, TMPRSS6, IL2RB, C1QTNF6, MFNG, PDXP, LGALS1, ENSG00000100101, NOL12,
GCAT, ANKRD54, EIF3L, AL031587.3, PICK1, BAIAP2L2, MAFF, PLA2G6, TMEM184B, ENSG00000291015, DDX17, DMC1, GTPBP1, APOBEC3B, APOBEC3C, ENSG00000284554, CBX7, PDGFB, AL031590.1, LOC124905119, RPL3, SNORD43, SYNGR1, SGSM3, ENSG00000229999,
RPL4P6, ENSG00000230769, ST13, XPNPEP3, EP300, MIR1281, CHADL, TEF, POLR3H, CSDC2, LOC105373044, SNU13, CCDC134, SREBF2, TNFRSF13C, CENPM, SEPTIN3, CYP2D6, ENSG00000227370, NDUFA6-DT, CYP2D8P, LOC101927344, SERHL2, RRP7BP, CYB5R3,
A4GALT, ENSG00000229608, PACSIN2, RPS25P10, BIK, TTLL12, Z82214.1, SCUBE1-AS1, SAMM50, PRR5, PRR5-ARHGAP8, Z82243.1, AL008718.3, KIAA0930, AL008718.2, LOC124905134, ENSG00000197182, TRMU, TBC1D22A, TAFA5, LOC124905143, Z97192.1, ENSG00000226954, ZBED4, ALG12,
CRELD2, TUBGCP6, ENSG00000288871, MAPK11, CR559946.1, PPP6R2, ADM2, SYCE3, CHKB-CPT1B, CHKB, CHKB-DT, ENSG00000251322, RPL23AP82, SETMAR, EGOT, LOC124906209, ARL8B, EDEM1, AC026202.3, MIR4790, LMCD1, ENSG00000227110, SSUH2, ENSG00000291007, RAD18,
SRGAP3-AS2, SRGAP3, SRGAP3-AS4, SETD5, TADA3, ARPC4, ARPC4-TTLL3, RPUSD3, IL17RE, AC022007.1, FANCD2, ENSG00000291078, VHL, TATDN2, ENSG00000289763, GHRL, SEC13, HRH1, ATG7, AC022001.3, TAMM41, TIMP4, PPARG, TSEN2, TMEM40,
RPL32, NUP210, ENSG00000223398, HDAC11, HDAC11-AS1, LINC00620, CHCHD4, TMEM43, ENSG00000228242, ENSG00000290044, XPC, LSM3, NR2C2, FGD5-AS1, RBSN, ENSG00000289750, SH3BP5, EAF1, METTL6, HACL1, BTD, ANKRD28, AC090953.2, TBC1D5, RPL15,
NKIRAS1, NR1D2, THRB, ENSG00000228791, ENSG00000265028, ENSG00000272554, TOP2B, MIR4442, NGLY1, OXSM, NEK10, AC099535.2, CMC1, LINC01985, TGFBR2, KLHL25P1, AC096921.2, LOC124900559, CMTM8, AC097639.1, SMIM11P2, CMTM7, CMTM6, DYNC1LI1, CRTAP,
UBP1, CLASP2, PDCD6IP, PDCD6IP-DT, MLH1, EPM2AIP1, RNU6-1301P, AC097359.3, CTDSPL, ENSG00000290076, PLCD1, XYLB, EXOG, SCN5A, LOC105377035, RPSA, SNORA6, AC099332.1, MYRIP, EIF1B, ENTPD3-AS1, ENSG00000223797, ZNF619, ZNF620, AC099541.1,
CTNNB1, ULK4, TRAK1, VIPR1, SEC22C, NKTR, ZBTB47, ENSG00000230084, AC099329.1, CYP8B1, ZNF662, POMGNT2, SNRK, MIR138-1, TCAIM, AC104187.1, ZNF501, KIAA1143, KIF15, AC098649.1, LZTFL1, AC099782.2, FYCO1, ENSG00000288717, CCR3,
LRRC2, CRIPTO, ALS2CL, MYL3, CCDC12, SNORD13P3, PTPN23, PTPN23-DT, SCAP, CSPG5, SMARCC1, DHX30, MIR1226, MAP4, RPS27P30, ENSG00000231884, RNU7-128P, CAMP, ZNF589, CCDC51, TMA7, ENSG00000164053, AC134772.1, PFKFB4, COL7A1,
UQCRC1, SLC26A6, CELSR3, ENSG00000228350, NCKIPSD, IP6K2, ENSG00000285416, QRICH1, ENSG00000290315, LAMB2, KLHDC8B, AC121247.1, GPX1, AMT, NICN1, ENSG00000283189, RNA5SP130, DAG1, APEH, ENSG00000259970, RNF123, MST1, GMPPB, INKA1, RN7SL217P,
RBM6, RBM5, ENSG00000207922, GNAI2, U73169.1, HYAL3, NAA80, RASSF1, RASSF1-AS1, AC096920.1, CISH, MAPKAPK3, RAD54L2, PARP3, RRP9, PCBP4, ABHD14B, ENSG00000272762, RPL29, ENSG00000285685, POC1A, TLR9, PPM1M, TWF2, WDR82,
GLYCTK, ENSG00000242797, STAB1, SPCS1, ENSG00000243696, MUSTN1, RFT1, AC097015.1, DCP1A, SELENOK, ENSG00000289063, ERC2, CCDC66, TASOR, IL17RD, DNAH12, ENSG00000174840, AC092418.2, ARF4, SLMAP, FLNB, FLNB-AS1, ENSG00000283511, DNASE1L3, ABHD6,
PXK, KCTD6, AC116036.2, PTPRG, CADPS, ATXN7, PSMD6, LINC00994, ENSG00000239926, PRICKLE2-AS3, PRICKLE2, LRIG1, LOC105377144, KBTBD8, AC020655.1, AC114401.1, TAFA4, TMF1, MITF, FOXP1, ENSG00000270562, EIF4E3, LINC00870, SHQ1, PPP4R2,
PDZRN3, ENSG00000278934, ENSG00000291222, FAM86DP, LINC02018, ENSG00000241622, AC108752.1, GBE1, LINC02008, CADM2, VGLL3, CHMP2B, MIR4795, HTR1F, LOC105377198, CGGBP1, ZNF654, ARL13B, PROS1, NSUN3, DHFR2, CRYBG3, ENSG00000282527, CLDND1, CLDND1-AS1,
ST3GAL6, ENSG00000239445, PDLIM1P4, MIR3921, FILIP1L, ENSG00000184220, ENSG00000243974, NIT2, TOMM70, LNP1, TMEM45A, ADGRG7, SENP7, TRMT10C, PCNP, ZBTB11, ZBTB11-AS1, NFKBIZ, CBLB, ENSG00000288848, ENSG00000242759, DUBR, ENSG00000239828, LINC01990, BBX,
LINC00636, LINC00635, CIP2A, DZIP3, PLCXD2, ENSG00000240766, PHLDB2, ABHD10, SLC9C1, SLC35A5, ATG3, GTPBP8, AC074044.1, RMP64, NEPRO-AS1, SIDT1, USF3, ATP6V1A, NAA50, AC108693.2, GRAMD1C, QTRT2, CCDC191, ZBTB20, LOC124909412,
IGSF11, ARHGAP31, ARHGAP31-AS1, TMEM39A, POGLUT1, ADPRH, ENSG00000272967, COX17, NR1I2, GSK3B-DT, GPR156, ENSG00000282950, GOLGB1, ENSG00000288868, EAF2, IQCB1, CD86, CSTA, SLC49A4, HSPBAP1, SEMA5B, ADCY5, MYLK, ENSG00000288806, CCDC14,
KALRN, UMPS, ENSG00000288713, 7SK, ENSG00000280042, ENSG00000229048, ZNF148, ENSG00000289324, RNU6-232P, YTHDF3P1, ALDH1L1, ALDH1L1-AS2, LOC124909426, LOC105374088, AC063919.1, CHST13, NUP210P1, CHCHD6, ENSG00000280053, PLXNA1, MCM2, TPRA1, PODXL2, ENSG00000285600, ABTB1,
AC117480.1, SEC61A1, RAB7A, RN7SL698P, ENSG00000244065, ENSG00000290241, ISY1, ISY1-RAB43, ENSG00000288996, CNBP, LOC105374101, ENSG00000289351, COPG1, H1-10, ENSG00000206417, RPL32P3, EFCAB12, H1-8, PLXND1, TMCC1, TMCC1-DT, ENSG00000249846, FAM86HP, PIK3R4, AC097105.1,
ATP2C1, ASTE1, NEK11, BCL2L12P1, CPNE4, DNAJC13, CDV3, RNU6-678P, RNA5SP140, SRPRB, AC080128.2, RAB6B, ENSG00000243832, ENSG00000240006, ENSG00000214289, AMOTL2, ANAPC13, CEP63, ENSG00000288700, EPHB1, PPP2R3A, MSL2, PCCB, DZIP1L, DBR1,
NME9, MRAS, CEP70, FAIM, PIK3CB, PXYLP1, ZBTB38, RASA2, LRRC78P, TFDP2, ENSG00000242390, PLS1, TRPC1, AC072028.1, HLMR1, PAQR9, PAQR9-AS1, ST13P15, DIPK2A, PLOD2, AGTR1, CP, ENSG00000240216, TM4SF1, TM4SF1-AS1,
WWTR1, WWTR1-AS1, COMMD2, ENSG00000244541, TSC22D2, ERICH6, ERICH6-AS1, SIAH2, ENSG00000244265, ENSG00000289005, GPR171, AADACP1, MBNL1, RAP2B, AC117394.2, ENSG00000289885, ENSG00000290079, PLCH1, SSR3, LINC02029, LINC00881, ENSG00000289409, LINC00880, AC104411.1, VEPH1,
SHOX2, RSRC1, IQCJ-SCHIP1, C3orf80, IL12A-AS1, IFT80, SMC4, TRIM59, TRIM59-IFT80, KPNA4, KRT8P12, ARL14, PPM1L, ENSG00000260572, NMD3, SPTSSB, ENSG00000243044, ZBBX, PDCD10, SERPINI1, ENSG00000206120, LRRC34, LRRIQ4, SEC62, FHL1P1,
PHC3, PRKCI, AC073288.2, CLDN11, ENSG00000285218, EIF5A2, AC061708.1, SLC2A2, TMEM212, ENSG00000235943, RN7SL141P, LINC02068, NCEH1, AC108667.2, TBL1XR1, LOC124900562, LINC02015, AC007953.1, ZMAT3, KCNMB3, MTHFD2P7, H3P13, TTC14, TTC14-DT, FXR1,
AC125613.1, SOX2-OT, ENSG00000276690, AC083801.2, MCCC1, LAMP3, PARL, RPSAP31, ENSG00000283765, ABCC5, EIF2B5, ENSG00000272721, RPS3P3, AP2M1, ABCF3, EIF4G1, FAM131A, POLR2H, ENSG00000288576, VPS8, MAP3K13, IGF2BP2, NMRAL2P, DGKG, DNAJB11,
TBCCD1, AHSG, HRG, ENSG00000197099, HRGP1, KNG1, ENSG00000226652, ST6GAL1, MASP1, LOC101929130, RTP4, SST, BCL6, ENSG00000289331, ENSG00000290021, AC068295.1, AC092941.1, AC092941.2, AC022498.1, LPP, LPP-AS2, CLDN1, IL1RAP, MB21D2, OPA1,
EEF1A1P23, LINC02026, LINC02028, LOC102724877, HES1, ENSG00000289385, LINC02037, ENSG00000225742, AC117469.1, CPN2, LRRC15, ENSG00000271483, ENSG00000231770, LSG1, XXYLT1-AS2, RN7SL36P, RNU6-25P, PPP1R2, AC069213.1, APOD, TNK2, ENSG00000289747, LINC00885, ENSG00000289219, PCYT1A,
UBXN7, RNF168, FBXO45, WDR53, NRROS, ENSG00000288990, PIGX, CEP19, SENP5, ENSG00000289446, PIGZ, MELTF-AS1, MELTF, DLG1, DLG1-AS1, BDH1, RPL36P7, AC024560.1, RUBCN, DRC9, RPL35A, NEUID, ENSG00000242686, AC139887.1, PCGF3,
PCGF3-AS1, AC139887.3, IDUA, SLC26A1, FGFRL1, AC019103.1, CTBP1, CTBP1-DT, UVSSA, AC147067.1, TACC3, TMEM129, FGFR3, NELFA, NICOL1, FAM193A, SH3BP2, AL121750.1, ENSG00000249673, HGFAC, DOK7, ENSG00000216560, FAM86EP, ENSG00000253917, OTOP1,
TMEM128, ENSG00000289032, LYAR, ZBTB49, MSX1, STK32B, EVC2, MRFAP1L2, LINC02482, LINC02481, ENSG00000282742, ENSG00000287331, TBC1D14, ENSG00000245468, MIR95, SH3TC1, LINC02517, GPR78, FAM86KP, LOC105369250, ENSG00000284648, ENSG00000249219, SLC2A9-AS1, SLC2A9, RNA5SP155,
RAB28, BOD1L1, MIR5091, CPEB2, CPEB2-DT, ZBED11, ENSG00000288606, FGFBP2, PROM1, ENSG00000286280, TAPT1, QDPR, MED28, MED28-DT, FAM184B, LCORL, SLIT2, ENSG00000289849, ADGRA3, ENSG00000251516, SOD3, PI4K2B, SEPSECS, ENSG00000281501, ZCCHC4,
ANAPC4, SLC34A2, RBPJ, TBC1D19, STIM2, STIM2-AS1, PGCKA1, PGM2, AC098680.2, ENSG00000248227, ENSG00000231160, RNA5SP158, WDR19, ENSG00000249207, KLB, UGDH, UGDH-AS1, RNU7-11P, RHOH, RPL37P14, RBM47, APBB2, ENSG00000249216, GABRB1, NFXL1,
TEC, FRYL, LRRC66, SPATA18, USP46, USP46-DT, SNORA26, AC104066.4, COMMD5P1, GSX2, KIT, SRD5A3, SRD5A3-AS1, CLOCK, CEP135, EXOC1-AS1, CRACD, REST, AC069307.1, POLR2B, LOC105377261, CENPC, UBA6, UBA6-DT, LOC100422188,
YTHDC1, ENSG00000162840, ENSG00000289942, UGT2B15, ENSG00000248547, UGT2A3, ENSG00000251685, UGT2B7, LOC642474, UGT2B11-AS1, ENSG00000249763, UGT2B4, UGT2A3P7, SULT1E1, UTP3, RUFY3, AC009570.1, GRSF1, DCK, COX18, ANKRD17, ANKRD17-DT, ALB, ENSG00000249970, RASSF6,
CXCL8, BTC, PARM1, RCHY1, THAP6, G3BP2, USO1, NUP54, ENSG00000286074, SCARB2, FAM47E, FAM47E-STBD1, STBD1, ENSG00000289515, AC034139.1, SOWAHB, CCNI, ENSG00000289496, CCNG2, CXCL13, MRPL1, ENSG00000248128, FRAS1, ANXA3, LOC101928893,
ENSG00000239793, BMP2K, BMP2K-DT, ANTXR2, PRKG2-AS1, ENSG00000284516, HNRNPD, ENSG00000272677, TMEM150C, SEC31A, RNU6-615P, LIN54, COPS4, COQ2, WDFY3-AS2, ARHGAP24, C4orf36, LOC100419572, RN7SL681P, NUDT9, SPP1, PKD2, AC131944.1, RPL31P24, HERC5,
HERC3, NAP1L5, ENSG00000276003, FAM13A, TIGD2, LOC105377329, PDLIM5, STPG2, RAP1GDS1, ENSG00000214559, ENSG00000289532, MIR3684, ENSG00000250496, AC019131.2, ADH5, LOC100507053, ADH4, ADH6, MTTP, TRMT10A, DAPP1, DNAJB14, H2AZ1, ENSG00000245322, BANK1,
SLC39A8, NFKB1, AF213884.3, LRRC37A15P, KRT8P46, ENSG00000224207, UBE2D3, ENSG00000246560, CISD2, SLC9B2, BDH2, CENPE, ENSG00000248740, AC004069.1, GIMD1, PAPSS1, CYP2U1, CYP2U1-AS1, OSTC, ETNPPL, CASP6, CFI, ENSG00000285330, LINC02945, FAM241A,
NEUROG2, NEUROG2-AS1, ANK2-AS1, ANK2, CAMK2D, TRAM1L1, SNHG8, SNORA24, PRSS12, METTL14-DT, METTL14, SEC24D, USP53, ENSG00000178636, ARLN, GTF2IP12, ENSG00000291203, BLTP1, BBS12, ENSG00000224786, LOC124900774, SPRY1, LINC01091, FAT4, INTU,
HSPA4L, PLK4, MFSD8, ABHD18, LINC02615, AC078850.2, JADE1, RN7SL382P, NDUFC1, NAA15, RAB33B-AS1, RAB33B, ENSG00000145391, MGST2, SCOC, ENSG00000196951, ELMOD2, UCP1, ENSG00000249661, RNY1P14, TBC1D9, ENSG00000273472, NOAZFP, RN7SKP235, OTUD4,
LSM6, AC097372.1, SLC10A7, ENSG00000288998, PRMT9, ARHGAP10, NR3C2, RPS3A, SH3D19, PRSS48, ENSG00000251455, FBXW7, AC093599.1, TLR2P1, PLRG1, FGA, FGG, ENSG00000250910, PDGFC, GLRB, ENSG00000287226, GASK1B-AS1, GASK1B, TMEM144, ETFDH,
C4orf46, PPID, PSME2P3, RAPGEF2, NAF1, TMEM192, KLHL2, DDX60, PALLD, AC080188.1, RNY4P17, CBR4, ENSG00000251445, NEK1, CLCN3, HPF1, ENSG00000229204, HMGB2, ENSG00000288728, LINC02268, FBXO8, CEP44, GLRA3, NEIL3, AGA,
AC019193.2, WWC2, WWC2-AS2, CDKN2AIP, ING2, ING2-DT, TRAPPC11, RWDD4, LOC124900824, AC074194.1, IRF2, AC099343.2, CASP3, PRIMPOL, CENPU, ACSL1, AC084871.1, ENSG00000286256, AC093824.2, LRP2BP, ANKRD37, UFSP2, CFAP96, CCDC110, ENSG00000249679,
PDLIM3, SORBS2, CYP4V2, FLJ38576, F11, MTNR1A, ENSG00000272297, AC107050.1, ENSG00000249378, ENSG00000289879, ENSG00000180015, ENSG00000248925, PDCD6, PDCD6-AHRR, EXOC3, ENSG00000221990, ZDHHC11, LINC02982, TERLR1, ENSG00000279908, ENSG00000288549, NDUFS6, MRPL36, AC106799.1, ICE1,
ICE1-DT, LINC02236, CFAP90, MTRR, FASTKD3, LINC02226, MIR4458HG, AC091965.1, LOC100419318, CCT5, ATPSCKMT, MARCHF6-DT, ROPN1L, ENSG00000250600, ENSG00000250106, TRIO, ENSG00000286970, ENSG00000272057, ZNF622, ENSG00000289112, MYO10, BASP1, BASP1-AS1, GUSBP1, PURPL,
PDZD2, RNU6-1079P, ZFR, NPR3, TARS1, ENSG00000249572, AC034232.2, RXFP3, ENSG00000250914, AMACR, ENSG00000289791, LOC124900957, RAI14, TTC23L, TTC23L-AS1, RAD1, BRIX1, DNAJC21, PRLR, NADK2, NIPBL, NIPBL-DT, ENSG00000250455, WDR70, GDNF,
ENSG00000248587, ENSG00000248461, EGFLAM, EGFLAM-AS1, EGFLAM-AS5, ENSG00000250629, OSMR, ENSG00000249740, RICTOR, ENSG00000289196, AC008964.1, DAB2, ENSG00000289699, FBXO4, AC008945.1, AC008945.2, AC025171.4, ZBTB35, ENSG00000188850, CCL28, C5orf34, AC114956.1, MRPS30, MRPS30-DT, PARP8

Transcription factor: TEAD3 (TEA domain transcription factor 3)
